Disease: HIV Coinfection
Species: Homo sapiens
Database: DisGeNET, all sources
UMLS: C4505456
Class: Disease or Syndrome

Score 0.3 or more (103):
IFNG, ADRB2, ALB, BIRC2, BIRC3, APOA1, ARHGAP4, ARHGDIA, ARHGDIB, BAX, CD28, CDC42, CDKN1A, CLIC1, CCR3, CX3CR1, GADD45A, EIF4A1, EIF4EBP1, FCER2, GTF3A, HDGF, HLA-B, HLA-C, HP,
HSPA9, HSPB1, HSP90AA1, HSP90AB1, HSPD1, IL2, IL2RA, IL4R, CXCR1, IL10, ILF2, EIF6, KIR3DL1, KPNB1, LYN, MAZ, MBL2, MDM2, NUP88, ODC1, OGG1, SERPINA1, PPIB, PSMA4, PSMA5,
PSMA6, PSMB4, PSMB10, PSMC3, PSMC5, PSMD3, PSMD8, PSMD13, PSME1, PSME2, PTCH1, RAN, RANBP1, CCL2, CCL3, CCL3L1, CCL11, CXCL12, SFPQ, SRSF1, SLC11A1, SNRPD3, SRF, TAF9, TLR3,
CCT3, DNAJC7, U2AF1, YY1, EIF3B, SRSF9, RAB11B, BAG3, PSMD6, ALYREF, PSME3, NUTF2, SIGMAR1, EMG1, IPO7, CCT7, PRPF8, HSPH1, SF3A3, COPS6, RAB32, CCT5, PSME4, SIRT1, CD209,
ARAP3, GRPEL1, TRIM5

Score below 0.1, mostly text-mined (26):
- IFNL3 (interferon lambda 3)
- GPT (glutamic--pyruvic transaminase)
- NAT2 (N-acetyltransferase 2)
- ACTG1 (actin gamma 1)
- CD14 (CD14 molecule)
- FCGR1A (Fc gamma receptor Ia)
- FCGR3A (Fc gamma receptor IIIa)
- FCGR3B (Fc gamma receptor IIIb)
- IFNA1 (interferon alpha 1)
- IFNA13 (interferon alpha 13)
- IL1B (interleukin 1 beta)
- IL4 (interleukin 4)
- IL6 (interleukin 6)
- IL7R (interleukin 7 receptor)
- IL17A (interleukin 17A)
- CXCL10 (C-X-C motif chemokine ligand 10)
- LDLR (low density lipoprotein receptor)
- MT1JP (metallothionein 1J, pseudogene)
- PAEP (progestagen associated endometrial protein)
- CCL22 (C-C motif chemokine ligand 22)
- CD163 (CD163 molecule)
- NCAPG2 (non-SMC condensin II complex subunit G2)
- ATF7IP (activating transcription factor 7 interacting protein)
- PCSK9 (proprotein convertase subtilisin/kexin type 9)
- SMIM1 (small integral membrane protein 1 (Vel blood group))
- IFNL4 (interferon lambda 4 (gene/pseudogene))
